Gene set: becn1
Species: Homo sapiens
Database: Harmonizome dataset GeneRIF Biological Term Annotations
Description: beclin 1, autophagy related. Beclin-1 participates in the regulation of autophagy and has an important role in development, tumorigenesis, and neurodegeneration (Zhong et al., 2009 [PubMed 19270693]).[supplied by OMIM, Jul 2010] (NCBI Entrez Gene Database, 8678)
Set type: biological term
Association: gene-biological term associations from literature-supported statements describing functions of genes
Measurement: association by literature curation

Genes (15):
- ATG4C (autophagy related 4C cysteine peptidase)
- BAD (BCL2 associated agonist of cell death)
- BAX (BCL2 associated X, apoptosis regulator)
- BCL2 (BCL2 apoptosis regulator)
- BCL2L10 (BCL2 like 10)
- BECN1 (beclin 1)
- ERBB2 (erb-b2 receptor tyrosine kinase 2)
- MCL1 (MCL1 apoptosis regulator, BCL2 family member)
- MIR17 (microRNA 17)
- MIR216A (microRNA 216a)
- MIR376B (microRNA 376b)
- MTOR (mechanistic target of rapamycin kinase)
- PRNP (prion protein (Kanno blood group))
- RELA (RELA proto-oncogene, NF-kB subunit)
- RUNX3 (RUNX family transcription factor 3)
